# peroxiredoxin activity

Organism: Saccharomyces cerevisiae S288C
Source: Gene Ontology annotations
Aspect: molecular function
Evidence codes: IDA direct assay; IEA electronic annotation

Catalysis of the reaction: [protein]-dithol + ROOH = [protein]-disulfide + H2O + ROH.

Genes annotated directly (3):
- PRX1 (thioredoxin peroxidase PRX1): enables, IEA
- TSA1 (thioredoxin peroxidase TSA1): enables, IDA PMID:17210445; IEA
- TSA2 (thioredoxin peroxidase TSA2): enables, IDA PMID:17210445; IDA PMID:9888818; IEA

Further genes annotated to more specific terms (5):
- AHP1 (thioredoxin peroxidase AHP1)
- DOT5 (thioredoxin peroxidase DOT5)
- GPX1 (glutathione peroxidase GPX1)
- GPX2 (glutathione peroxidase GPX2)
- HYR1 (peroxiredoxin HYR1)

Identifier: GO:0051920
Synonyms: PRDX activity; Prx activity
Parent terms: is a peroxidase activity
Child terms with annotated genes: thioredoxin-dependent peroxiredoxin activity (7)
